Transcription factor: TBPL2 (TATA-box binding protein like 2)
Species: Homo sapiens
Database: ChEA3 tissue library, adipose
Content: genes co-expressed with the factor in samples of this tissue

Co-expressed genes (300):
RP11-641C17.1, RPS23P7, BTF3L4P3, ARL6IP1P1, RPL21P6, RP11-77I22.4, UBBP4, RP11-452K20.1, RPSAP31, CTB-85P21.1, SEPTIN7P8, RP11-166J22.1, PSMC1P11, AC091654.7, RP1-182O16.1, HNRNPA1P18, TUBB8P6, RP6-218J18.2, HMGN2P40, RPS19P1, RP4-803A2.1, RP11-730G20.2, RP11-829H16.2, RP11-490K7.1, RP11-369G6.2,
CCT5P2, RP4-775C13.1, ENTR1P2, EIF4A1P6, RPL5P29, RP11-481K9.4, YWHAEP5, UBBP1, RP11-329A14.2, RP11-147K6.2, RP11-126D17.1, CCT4P1, RP11-305L7.5, TUBB1P1, RP11-252I13.1, RPL10P1, RP11-343B5.1, CDC42P5, RPS3AP22, MYL6P2, HNRNPKP1, CTD-2501O3.2, HNRNPA1P64, RP3-406A7.3, AC010492.2,
RP11-272G22.2, RPS4XP10, RP3-406A7.1, TUBAP2, EEF1A1P15, RP11-447H19.1, RPL18P13, RP11-215P8.1, RP11-804H8.5, AC125238.2, RPL10L, CTC-448F2.3, TUBB8P9, RP11-104D3.2, CTNNA1P1, RP11-389O22.4, RPS15AP9, CTD-2122P11.1, RPL21P13, RP11-367J7.4, EEF1A1P29, HNRNPA3P2, DDX6P1, RP11-296A18.5, CALM2P3,
HNRNPH1P2, ATP6V1E1P1, RP11-214N15.5, H3P38, RPL4P4, SLC25A5P5, RP1-146I3.1, AC009502.1, HLA-DRB8, NPM1P43, KRT18P43, AC006445.6, RP11-28P17.3, EEF1A1P7, HLA-G, RP11-1084J3.1, RPSAP25, RP11-512F24.1, RPL34P33, TUBB4BP7, KRT8P5, RPL31P11, CTD-2200P10.1, PKLR, RP11-286H14.4,
AC068137.13, RPSAP28, RHBDF1P1, RPSAP23, RP11-334L9.1, BTF3P7, EIF5P1, RP11-759L5.2, SEC14L3, HSP90AB6P, RP11-795H16.2, RP11-313E4.1, RP3-417G15.1, HMGB1P12, PABPC1P10, RPS17P2, RPS4XP19, PROS2P, RP11-265B8.5, RP11-440K22.1, CDV3P1, RP11-676M6.1, RP5-836E8.1, FLT1P1, RP1-22N22.1,
CTD-2102P23.1, HNRNPH1P3, SUMO4, HNRNPCP10, RP11-77P16.1, RP11-543B16.2, NPM1P46, RPS4XP21, AC099535.4, BTF3P4, CNN2P10, RP11-204K16.1, CTD-2061E19.1, NUS1P4, RPL7P11, PABPC3, YWHAQP7, RP13-75G22.1, DHX9P1, RP11-30M20.1, RANP6, AC104076.2, BIRC8, PTBP1P, RP11-241J12.3,
GNAI2P1, EXOC5P1, RP11-138H8.4, FCF1P6, EEF1A1P10, HSPD1P7, RPL29P24, RP11-567G24.1, RP11-356M20.1, RPSAP11, PRPF38AP1, BRD7P5, RP3-486I3.4, VTI1BP3, AC114755.4, AC009413.2, SP3P, AC016712.2, RPS4XP17, AF131215.1, ACTN4P1, RP11-85G20.2, RPL17P20, SUMO1P1, RPL36AP6,
RP11-815J4.5, RANP5, CYCSP33, RPL12P21, RP11-543E8.2, RP1-136J15.5, AC108039.1, RP11-417L14.1, RP11-416L21.2, SFTA3, RP11-154D3.1, PON1, CAP1P2, FOXJ1, EIF5AP2, PHF2P2, RPL12P4, HNRNPA1P43, RPL7P57, HNRNPA1P56, RP11-229A12.2, RP11-307I14.2, RP11-615I2.3, COX5BP1, VPS35P1,
USP12PY, RP11-1217F2.1, RP1-28C20.1, RP11-39C10.1, BRWD1P1, CTC-398G3.2, ATP5MC2P1, EEF1A1P17, BZW1P1, RP11-458F8.3, RPS8P6, RPS8P3, TUBB4BP2, TUBB8, SOCS5P5, AC017079.3, RP11-446E9.1, RP11-379K17.5, RP4-580O19.2, SLC31A1P1, PKP4P1, RPS15AP25, ACTG1P11, ACTG1P2, RPL7AP60,
CLIC1P1, RP3-510O8.3, SLC25A5P8, AC078899.1, UBE2D3P1, RP5-854E16.2, RPL17P51, PRKAR1AP1, SRP72P1, SMARCE1P3, HSPD1P8, VDAC2P2, RP11-347H15.2, EEF1A1P27, DAZAP2P1, SBF1P1, CFL1P4, PPP1R2P6, RAB6C, RNF5P1, SHC1P1, PFN1P1, CYCSP48, RPL24P4, MYL6P5,
TCP1P1, HNRNPA3P15, RP11-314A15.2, SNAP23P1, SAR1AP1, PA2G4P2, BTBD10P1, PKMP4, RAP1AP, EEF1A1P38, VTI1BP1, AC079305.5, RP11-51O6.1, ATP5F1AP7, HNRNPKP3, EEF1B2P2, PSMC1P3, HNRNPA1P46, LA16C-3G11.7, PGK1P2, RP11-90H3.1, GS1-590J6.2, PKMP2, CSNK1A1L, PFN1P11,
AL138479.3, RPS7P6, PTP4A1P2, RBMXP1, RAP1BP1, MTHFD1P1, RP11-7D5.2, SNX6P1, PSMA6P1, EIF1P4, RP11-574M7.2, SLC25A5P1, IGBP1P4, RP11-482L11.1, ARL2BPP2, RP11-367O10.1, DCAF8L2, CTD-2620I22.2, RP1-241P17.4, AC004854.5, SEPTIN7P7, COP1P1, RPL4P3, RP1-3E10.2, MEMO1P3
